# A253

Organism: Homo sapiens
Source: Harmonizome dataset COSMIC Cell Line Gene Mutation Profiles
Set type: cell line
Association: gene-cell line associations by mutation of gene in cell line
Measurement: gene mutation by data aggregation

Genes (567):
AASDH, ABI3BP, ABL1, ABRA, ACACA, ACP2, ACTG1, ACTN2, ADAM18, ADAM19, ADAMTS16, ADAMTSL1, ADAMTSL2, ADAT1, ADCY2, ADD2, ADGRG6, ADGRV1, ADORA3, ADSS1, AGAP1, AGAP3, AGMO, AHCYL1, AHNAK,
AHNAK2, AK9, AKNA, ALDH5A1, ALMS1, AMOT, ANKFN1, ANKFY1, ANKK1, ANKRD26, ANKRD27, ANKRD30A, ANKRD35, ANO3, ANXA13, APCDD1L, API5, APOBEC4, ARHGAP20, ARHGAP22, ARHGAP30, ARHGAP35, ARHGAP42, ARID1B, ARID4A,
ASCC1, ASPH, ASTN1, ATAT1, ATP11A, ATP13A4, ATP2A3, ATP8B3, ATP9A, BCAR1, BCR, BMP2K, BRCA2, BRD1, BRI3, BRINP2, BRSK2, BTBD10, BTN2A1, C1QTNF9, CABLES1, CACNB2, CAGE1, CALHM4, CAMTA1,
CBLC, CCDC18, CCDC33, CCDC34, CCDC61, CCDC73, CCDC83, CCDC92, CCIN, CCL7, CD200R1, CDC42BPB, CDC73, CDH1, CDH18, CDH3, CDKN2A, CELF3, CELSR1, CEMIP, CENPF, CEP128, CEP78, CEP85L, CGNL1,
CHST11, CHST6, CKAP2L, CLASP2, CLCA2, CLEC5A, CLINT1, CMAHP, CNOT3, CNTN5, COL12A1, COL17A1, COL19A1, COL1A2, COL20A1, COL24A1, COL4A4, COL6A6, COL9A3, CPAP, CPT1B, CPXM2, CREBBP, CRIP2, CRISPLD2,
CRYZL1, CSF1R, CSF3R, CSMD2, CSMD3, CT45A5, CTAGE1, CTSF, CXXC1, CYLC1, CYP3A4, DCHS1, DCTN4, DDX21, DGKB, DIAPH1, DIRC1, DIS3L2, DLGAP1, DNAH3, DNAH7, DNAH8, DNAI3, DNAJC13, DNASE1L1,
DNMT1, DPP4, DPP8, DPY19L1, DSCAM, DST, DUSP8, EDC4, EDIL3, EEF1AKMT1, EFTUD2, EIF2B5, EIF3C, EIF3M, ELAPOR2, ELK3, EML6, ENGASE, ENPP1, ENTPD8, EPG5, EPHA3, EPHB3, EPS8L1, ERO1B,
EXOC4, FAF2, FAM27E5, FAM81B, FANCM, FARP2, FAT3, FBXW11, FCRL2, FCRL5, FER1L6, FGFBP3, FHIP1B, FLG, FNIP1, FOLH1B, FOXG1, FZD7, GABBR1, GABBR2, GABRG2, GALNT2, GAS2L2, GBF1, GFRA1,
GGCX, GGT1, GLYATL2, GMIP, GNL2, GPR158, GPR35, GPR63, GPR65, GREB1L, GRID2, GRIP2, GSTCD, GTF2E1, GTF3C1, H3-7, HAO1, HAO2, HBD, HFM1, HLA-C, HNRNPH3, HNRNPU, HPS5, HSD11B1L,
HSPA1L, HUWE1, HYDIN, IFIH1, IFIT1, IFT140, IFT38, IGF2R, IL20RA, IL33R, INVS, ITPRIPL1, IZUMO1, JADE3, JARID2, KANK2, KCNF1, KCNH1, KCNN3, KDM5C, KIAA0753, KIAA0825, KIAA1671, KIF11, KIF21A,
KIR2DS4, KLHL1, KLHL29, KMT2D, KNDC1, KRT1, KRT5, KRT6A, LCP1, LDHD, LIG1, LILRA1, LILRA4, LILRB4, LIPE, LIPH, LMF2, LRBA, LRP1B, LRRC1, LRRC37A2, LRRIQ1, LRRK2, LRRTM3, LYG2,
LYNX1, MAGEC1, MAP3K12, MAPKAPK2, MARS2, MBD6, MCF2, MDN1, MED13, MED6, MINDY4, MIOS, MLXIP, MNDA, MPPE1, MRGPRX1, MROH7, MTA3, MTG1, MTIF2, MUC16, MUC20, MUC3A, MUC3B, MUC4,
MYH2, MYL7, MYO18B, MYO7B, NAALADL2, NACA, NBEA, NCAM1, NCF4, NCKAP1L, NDUFA1, NEURL1, NFE2, NHLRC4, NPTX2, NSMF, OLFM3, OR10G4, OR1L3, OR2G2, OR2H1, OR2T8, OR4C13, OR4D5, OR4D9,
OR4L1, OR4M2, OR51A4, ORAI2, PABPC1L, PALM2AKAP2, PAM, PAPOLA, PARVG, PAX6, PCDH15, PCDH17, PCDH20, PCDHB16, PCDHB8, PCDHGA7, PCLO, PDE11A, PDZRN3, PGBD5, PHF14, PHIP, PHYKPL, PIBF1, PIKFYVE,
PIPOX, PLCE1, PLEKHA7, PLOD2, PLXNA3, PMPCA, PNPLA7, POGLUT1, POGZ, POLM, POLRMT, PPFIBP2, PPP1R10, PPP1R12A, PPP1R9A, PRAMEF11, PRDM9, PRDX4, PRG3, PRKCB, PRKCI, PRKG2, PROP1, PRRC2C, PRSS58,
PSMD7, PSPC1, PTEN, PTPN2, PTPN3, PTPRO, PTPRU, PYGB, PYGL, RAB19, RABL2A, RAD50, RAPGEF4, RBFOX1, RBL1, RBM20, RBMX, RECQL4, RFPL4A, RGPD1, RHBDL1, RIOK3, RNF114, RNF17, ROS1,
RP1, RPL29P12, RPL7A, RSPH10B2, RTL4, RUBCN, RYR2, RYR3, SALL1, SAMD9, SAP130, SCAPER, SCN9A, SCRN3, SDHA, SDK1, SELENBP1, SEMA6B, SENP5, SENP7, SEPTIN5, SERPINA12, SEZ6L, SGSM3, SHANK1,
SHPRH, SHROOM4, SIGLEC1, SIK1, SIX4, SKIC3, SLAMF1, SLC11A1, SLC11A2, SLC2A1, SLC30A10, SLC36A1, SLC39A11, SLC48A1, SLC4A4, SLC68A1, SLC6A18, SLC7A10, SLC9C1, SLC9C2, SLFNL1, SMC1B, SMC3, SMURF2, SNRNP200,
SNRPN, SNTG1, SNX29, SPAG17, SPAG8, SPSB1, SPTBN5, SRP72, SRRM2, SSTR1, STAB2, STAT5A, STEAP1B, SYPL1, TACC3, TAF1L, TAF2, TAS2R31, TBC1D5, TBC1D8, TBCCD1, TCHH, TCP11L1, TDP2, TEX11,
TFR2, TG, TGFBR2, TGM1, TLE3, TLK2, TLL1, TMEM109, TMEM132C, TMEM176A, TMPRSS15, TMX4, TNFSF15, TNXB, TP53, TP63, TPSAB1, TRAF2, TRAPPC9, TRERF1, TRIM27, TRIM28, TRIM62, TRIO, TRPM4,
TSC2, TSPOAP1, TSTD2, TTLL4, TTN, TUBE1, TUBGCP6, UACA, UBE3D, UBR1, UBR5, UPF2, USP20, USP28, USP42, VANGL2, VAV2, VCAN, VCX, VEGFC, VGF, VIPR2, VIRMA, VPS13A, VPS13C,
VPS35, VPS37A, WARS2, WASHC4, WDR33, WDR48, WFDC6, WTIP, XIRP2, XPO7, ZCCHC2, ZCCHC7, ZDHHC22, ZEB2, ZFYVE16, ZIC4, ZMYM3, ZMYM4, ZNF143, ZNF195, ZNF208, ZNF215, ZNF229, ZNF233, ZNF25,
ZNF26, ZNF302, ZNF420, ZNF44, ZNF491, ZNF528, ZNF600, ZNF66, ZNF729, ZNF74, ZNF768, ZNF841, ZNF92, ZNRF4, ZSCAN1, ZSCAN18, ZSCAN5C
